Bronchiolitis obliterans
Rattus norvegicus, miEAA, MNDR mature

microRNAs (3):
- rno-miR-146a-5p
- rno-miR-155-5p
- rno-miR-451-5p
